microRNA set: Mrpl9
Species: Mus musculus
Database: miEAA, miRTarBase mature

microRNAs (4):
mmu-miR-3097-3p, mmu-miR-509-5p, mmu-miR-544-5p, mmu-miR-717
